# IRX5

Organism: Homo sapiens
Source: Harmonizome dataset Pathway Commons Protein-Protein Interactions
Set type: interacting protein
Association: protein-protein associations from low-throughput or high-throughput protein-protein interaction data
Measurement: association by data aggregation

iroquois homeobox 5. This gene encodes a member of the iroquois homeobox gene family, which are involved in several embryonic developmental processes. Knockout mice lacking this gene show that it is required for retinal cone bipolar cell differentiation, and that it negatively regulates potassium channel gene expression in the heart to ensure coordinated cardiac repolarization. Alternatively spliced transcript variants encoding different isoforms have been found for this gene. [provided by RefSeq, Nov 2011] (NCBI Entrez Gene Database, 10265)

Genes (1):
APLF

Link: http://www.ncbi.nlm.nih.gov/gene/10265
